polydipsia
Homo sapiens, Harmonizome dataset HPO Gene-Disease Associations

Excessive thirst manifested by excessive fluid intake. (Human Phenotype Ontology, HP_0001959)

Link: http://compbio.charite.de/hpoweb/showterm?id=HP:0001959
Set type: phenotype
Association: gene-phenotype associations by mapping disease genes to disease phenotypes
Measurement: association by data aggregation

Genes (14):
AQP2, AVPR2, CASR, CLDN16, CTNS, KCNJ1, KCNJ10, KCNJ5, NPHP1, NPHP3, NPHP4, SLC12A3, SLC5A2, TMEM67
